# regulation of filopodium assembly

Organism: Gallus gallus
Source: Gene Ontology annotations
Aspect: biological process
Evidence codes: IBA biological aspect of ancestor; IEA electronic annotation; ISS sequence or structural similarity

Any process that modulates the frequency, rate or extent of the assembly of a filopodium, a thin, stiff protrusion extended by the leading edge of a motile cell such as a crawling fibroblast or amoeba, or an axonal growth cone.

Genes annotated directly (4):
- MYO10 (myosin X): involved in, IBA; IEA
- CDC42 (cell division cycle 42): involved in, ISS; IBA; IEA
- ABITRAM (actin binding transcription modulator): involved in, IBA; ISS
- GPM6A (glycoprotein M6A): involved in, IBA

Genes annotated directly: involved in, IEA (6):
- ARF6 (ADP ribosylation factor 6)
- DMTN (dematin actin binding protein)
- FMR1 (Fragile X messenger ribonucleoprotein 1)
- GAP43 (growth associated protein 43)
- RAB17 (RAB17, member RAS oncogene family)
- TRPM2 (transient receptor potential cation channel subfamily M member 2)

Further genes annotated to more specific terms (15):
PLPPR5 NEURL1 RHOQ TENM1 RIPOR2 DOCK11 MIEN1 PALM RALA MYO3B NRP1 MYO3A TENM2 PIK3R1 FNBP1L

Identifier: GO:0051489
Synonyms: regulation of filopodia biosynthesis; regulation of filopodia formation; regulation of filopodium formation
Parent terms: is a regulation of plasma membrane bounded cell projection assembly
Regulates: regulates filopodium assembly
Child terms with annotated genes: positive regulation of filopodium assembly (16)
